# pyruvate import into mitochondria

Organism: Xenopus laevis
Source: Gene Ontology annotations
Aspect: biological process
Evidence codes: IEA electronic annotation

The process in which pyruvate is transported from the cytosol into the mitochondrial matrix.

Genes annotated directly (2):
- mpc1.S (mitochondrial pyruvate carrier 1 S homeolog): acts upstream of or within, IEA
- mpc2.S (mitochondrial pyruvate carrier 2 S homeolog): acts upstream of or within, IEA

Identifier: GO:0006850
Parent terms: is a import into the mitochondrion; is a pyruvate transmembrane transport
